GO term: tubulin N-terminal-methionine acetyltransferase activity
Species: Mus musculus
Database: Gene Ontology annotations
Description: Catalysis of the reaction: acetyl-CoA + N-terminal L-methionyl-[tubulin] = CoA + H+ + N-terminal N(alpha)-acetyl-L-methionyl-[tubulin]. The N-terminus of both alpha- and beta-tubulin are acetylated.
Identifier: GO:0120519
Synonyms: tubulin N-terminal N-acetyltransferase activity
Parent terms: is a protein-N-terminal amino-acid acetyltransferase activity
Aspect: molecular function
Evidence codes: IBA biological aspect of ancestor; IEA electronic annotation; ISO sequence orthology; ISS sequence or structural similarity

Genes annotated directly (1):
- Nat9 (N-acetyltransferase 9 (GCN5-related, putative)): enables, IEA; ISS; IBA; ISO
